# fbn1

Organism: Homo sapiens
Source: Harmonizome dataset GeneRIF Biological Term Annotations
Set type: biological term
Association: gene-biological term associations from literature-supported statements describing functions of genes
Measurement: association by literature curation

fibrillin 1. This gene encodes a member of the fibrillin family. The encoded protein is a large, extracellular matrix glycoprotein that serve as a structural component of 10-12 nm calcium-binding microfibrils. These microfibrils provide force bearing structural support in elastic and nonelastic connective tissue throughout the body. Mutations in this gene are associated with Marfan syndrome, isolated ectopia lentis, autosomal dominant Weill-Marchesani syndrome, MASS syndrome, and Shprintzen-Goldberg craniosynostosis syndrome. [provided by RefSeq, Jul 2008] (NCBI Entrez Gene Database, 2200)

Genes (12):
- ACTA2 (actin alpha 2, smooth muscle)
- COL11A1 (collagen type XI alpha 1 chain)
- COL18A1 (collagen type XVIII alpha 1 chain)
- ELN (elastin)
- FBN1 (fibrillin 1)
- LRP1 (LDL receptor related protein 1)
- MIRLET7A2 (microRNA let-7a-2)
- PLOD1 (procollagen-lysine,2-oxoglutarate 5-dioxygenase 1)
- PTPN11 (protein tyrosine phosphatase non-receptor type 11)
- SP1 (Sp1 transcription factor)
- TGFBR1 (transforming growth factor beta receptor 1)
- TGFBR2 (transforming growth factor beta receptor 2)
